Organism: Mus musculus
Source: Enrichr library JASPAR PWM Mouse 2025
Set type: genes with a predicted binding motif of a transcription factor near the promoter
Resource: https://jaspar.elixir.no/

Genes (2498):
Aadacl4, Aak1, Aamp, Aatk, Abcb4, Abcb6, Abcb9, Abcc1, Abcc8, Abcg4, Abcg8, Abhd17c, Abhd8, Abra, Abt1, Acaa1a, Acad10, Acadl, Acap1, Acbd6, Ace, Acer2, Acly, Aco1, Acot1,
Acot7, Acp3, Acp4, Acsf2, Actc1, Actg1, Actmap, Actr8, Acvr1, Adad1, Adam9, Adamts1, Adamts7, Adamtsl4, Adat3, Adck5, Adcy1, Adgrg3, Adgrg5, Adgrl4, Adnp, Adnp2, Ado, Adora2a, Adora2b,
Adra1d, Adrb1, Adrm1, Afg1l, Afg3l2, Agap1, Agap3, Agbl4, Ager, Aggf1, Ago1, Ago2, Ago4, Agpat1, Agpat3, Agps, Agrn, Agtrap, Ahcy, Ahnak, Ahsg, Aifm2, Aire, Ajap1, Ak1,
Ak3, Ak4, Akirin1, Akna, Akr1b10, Akt1, Aldh1a2, Aldh1a3, Aldh3b1, Alg12, Allc, Alox15, Alox5, Alpk3, ALPP, Alyref, Amdhd2, Amfr, Ammecr1, Ammecr1l, Ampd2, Anapc13, Ang, Angpt4, Ankrd10,
Ankrd11, Ankrd12, Ankrd2, Ankrd24, Ankrd27, Ankrd60, Ankzf1, Ano8, Ano9, Antxr1, Anxa6, Aoc1, Ap1g2, Ap2a2, Apba1, Apba2, Apeh, Aph1b, Aprt, AQP12B, Aqp3, Aqp6, Arf1, Arfgap2, Arfgef1,
Arfgef3, Arhgap22, Arhgap33, Arhgap4, Arhgap42, Arhgap8, Arhgef1, Arhgef11, Arhgef17, Arhgef39, Arid1a, Arid2, Arid3a, Arid3b, Arl2, Arl6ip1, Arl6ip6, Armc10, Armc3, ARMCX5-GPRASP2, Armcx6, Artn, Asap3, Asb7, Ascc2,
Asdurf, Asf1a, Asmt, Aspdh, Asprv1, Ass1, Atad2, Atf5, Atg4d, Atg9a, Atg9b, Atl2, Atmin, Atp1a4, Atp1b2, Atp2a1, Atp2b4, Atp2c2, Atp5if1, Atp6v1b1, Atp6v1b2, Atp8a1, Atp8b2, Atp8b3, Atpaf2,
Atxn1l, Atxn7l2, Atxn7l3, AU040320, Aven, Axin2, Axl, Azin1, Azin2, B3galt1, B3gnt3, B4galt1, B4galt2, B4galt5, Bacc1, Bag2, Baiap3, Bambi, Batf2, Bbc3, Bbip1, Bbln, Bcan, Bcdin3d, Bcl11b,
Bcl3, Bcl6, Bcl7c, Bclaf1, Bcs1l, Bdkrb2, Bend3, Bend4, Bet1l, Bex3, Bglap, Bgn, Bhlha9, Bhlhe40, Bhlhe41, Bhmt, Bid, Bin1, Bmal1, Bmf, Bmp7, Bmper, Bmpr1a, Bnip3, Boll,
Borcs5, Bpnt1, Brat1, Brd2, Brd4, Brd7, Brf1, Bsn, Bsnd, Btbd18, Btbd19, Btbd7, Btc, Btn1a1, BUB1B-PAK6, C1d, C1ql1, C1ql4, C1ra, C1s1, C2cd4c, C2cd5, Ca9, Cabp7, Cacna1g,
Cacna1h, Cacna1s, Cacna2d4, Cacng4, Cacng7, Cacul1, Cadm3, Calhm2, Calm2, Calr, Camk2a, Camk2g, Camta1, Camta2, Capza1, Card9, Carm1, Carmil1, Catspere1, Catsperg2, Cbfa2t3, Cbx7, Cc2d2b, Ccar1, Ccdc13,
Ccdc157, Ccdc174, Ccdc185, Ccdc40, Ccdc69, Ccdc71, Ccdc82, Ccdc85b, Ccdc85c, Ccdc88c, Ccdc9b, Cckbr, CCL21, CCL23, Ccl27a, Ccl28, Ccm2, Ccna1, Ccnd2, Ccne1, Ccni, Cd109, Cd207, Cd209a, Cd209b,
Cd22, Cd248, Cd27, Cd276, Cd300c, Cd59a, Cdc25b, Cdc42, Cdc42bpb, Cdc42ep1, Cdc5l, Cdh2, Cdh26, Cdh4, Cdhr4, Cdin1, Cdk1, Cdk13, Cdk16, Cdk2ap1, Cdk5r1, Cdk5r2, Cdk6, Cdkn1c, Cdkn2aip,
Cdsn, Cdv3, Cdx1, Cdyl2, Cebpb, Cebpd, Cebpg, Cela3a, Celsr1, Celsr3, Cemip, Cenpb, Cenpn, Cenpw, Cep131, Cep85l, Cers1, Cers6, Ces1g, CES2, CES3, Cfap100, Cfap46, Cfap54, Chchd10,
Chd3, Chd6, Chdh, Chek2, Cherp, Chka, Chpt1, Chrna3, Chst2, Chtop, Cib2, Cibar2, Cimap1d, Cimip2b, Cirop, CIST1, Ciz1, Ckap2, Ckap2l, Cks1b, Clasp2, Clasrp, Clba1, Clcnka, Cldn15,
Cldn23, CLDN34, Cldn9, Clec2l, CLEC4C, Clic3, Clip1, Clip2, Cln3, Clstn3, Clu, Clybl, Cmas, Cmtm7, Cnbd2, Cndp1, Cnih1, Cnksr1, Cnnm1, Cnot10, Cnot8, Cnrip1, Cntd1, Cntnap1, Coa3,
Coasy, Cog3, Col11a2, Col16a1, Col18a1, Col1a1, Col6a2, Colec11, Commd6, Comtd1, Copg2, Cops3, Cops7b, Corin, Coro1a, Cotl1, Cox20, Cox5b, Coxfa4, Cpa4, Cpe, Cpeb2, Cpne2, Cpne5, Cpne6,
Cpped1, Cpsf4l, Cpsf7, Cpt2, Cracr2b, Crat, Crb2, Crb3, Creb3l1, Crebbp, Creg2, Creld2, Crhr1, Crip2, Crispld2, Crlf1, Crlf2, Crls1, Crtap, Crtc1, Crybb2, Crybg1, Cs, Csf2ra, Csf3r,
CSHL1, Csmd1, Csnk2b, Csrp2, Cst3, Csta1, CTAG1B, Ctbp1, Ctdnep1, Ctdp1, Ctnna1, Ctns, Ctsb, Ctsz, Ctu2, Cwc22, Cxcl3, Cxcr1, Cxcr2, Cxcr3, Cybc1, Ahrr, Cyp1b1, Cyp20a1, CYP21A2,
Cyp24a1, Cyp26a1, CYP2A7, CYP3A5, Cyp46a1, CYP4F8, Cyth4, Cyyr1, Dact1, Dazap1, Dazap2, Dazl, Dbf4, Dbndd1, Dcaf12, Dcaf12l2, Dcaf6, Dcun1d3, Ddah2, Ddb1, Ddhd1, Ddit3, Ddx19a, Ddx42, Defa6,
Degs1, Dele1, Dennd2c, Dennd3, Dennd4b, Derl1, Dexi, Dgkz, Dguok, Dhrs11, Dhx34, Dhx38, Dhx9, Diablo, Dido1, Diras1, Dlgap3, Dlgap4, Dll4, Dlx4, Dmac2l, Dmpk, Dmrt3, Dmrta2, Dmrtb1,
Dnaaf3, Dnah17, Dnah2, DNAH7, Dnajc16, Dnajc21, Dnajc5, Dnd1, Dner, Dnm3, Dnmt3b, Dnpep, Doc2b, Dock11, Dock5, Dock6, Dok7, Dpep2, Dpep3, Dpy19l1, Dpyd, Dpysl3, Dpysl4, Dpysl5, Drap1,
Draxin, Drc11, Drc5, Drd2, Dtd1, Dtl, Dtx3, Dusp11, Dusp12, Dusp13b, Dusp15, Dusp2, Dusp5, Dusp8, Dusp9, DYNLT1, E2f1, E2f3, E2f7, E2f8, Ear3, Ears2, Ebag9, Ebf4, Ebi3,
Ecd, Ecel1, Echdc3, Ecm1, Ecscr, Edem1, Edem2, Edn2, Eef1d, Eef1e1, Eeig2, Efna1, Efna2, Efna5, Efnb2, Efr3b, Egfl7, Egln1, Ehbp1l1, Ehd1, Ehmt1, Ehmt2, Eif1ax, Eif2b1, Eif3d,
Eif3g, Eif4a3, Eif4e2, Eif4g2, Eif5a2, Elavl1, Elf3, Elf5, Elfn2, Elmo3, Elp4, Emid1, Emilin3, Emp2, Emsy, Enah, Enho, Eno1, Eno2, Enoph1, Entpd2, Entpd4, Entrep1, Epb41, Epha1,
Epha8, Ephb2, Ephx3, Epn2, Epor, Eps8l2, Eps8l3, Erbb4, Erc2, Erfe, Erln, Erp44, Errfi1, ERVFRD-1, Esco1, Esrra, Esyt2, Etf1, Ethe1, Etnk2, Etv1, Etv4, Ewsr1, Exoc3l2, Exosc7,
Eya2, Fa2h, Fabp5, Fah, Faim, Fam117a, Fam131b, Fam135a, Fam149b, Fam163b, Fam180a, Fam181b, Fam186b, Fam193b, Fam199x, Fam217a, Fam221a, Fam229a, Fam241a, Fam246a, Fam3b, Fam53a, FAM9B, Fanca, Fasn,
Fastk, Fate1, Fbf1, Fbll1, Fbln2, Fbn2, Fbrs, Fbxl13, Fbxl16, Fbxl17, Fbxl20, Fbxl6, Fbxo10, Fbxo11, Fbxo28, Fbxo3, Fbxo5, Fbxw20, Fbxw7, Fcho2, Fem1c, Fermt1, Fermt3, Fez2, Ffar1,
Fgf13, Fgf15, Fgf17, Fgf21, Fgf5, Fgf8, Fgfr3, Fhad1, Fhip2b, Fhod1, Fignl2, Fitm1, Fiz1, Fkbp2, Fkbp3, Flrt1, Flvcr1, Flvcr2, Flywch2, Fmn2, Fmnl1, Fmnl2, Fmr1, Fndc3b, Fndc4,
Fndc9, Fnip2, Foxc2, Foxe1, Foxk2, Foxl3, Foxm1, Foxn1, Foxo6, Foxp1, Foxp4, Foxred2, Foxs1, Fpr2, Frat1, FRG2C, Frmd5, Frrs1, Fscn1, Fscn2, Fsd1, Fsip1, Fstl3, Fuca2, Fundc1,
Fus, Fut7, Fxyd2, Fxyd7, Fzd10, Fzd2, Fzd4, Fzd5, Fzd7, Fzd9, G6pc3, Gabrq, Gadd45a, Gadd45b, Gal3st1, Gal3st3, Galns, Galnt12, Galnt15, Galnt18, Galnt3, Gamt, Gapdh, Gapdhs, Gas2l1,
Gas6, Gask1a, Gata5, Gatd3a, Gbx1, Gdf10, Gdf11, Gdf15, Gdf2, Gdnf, Gfer, Gfy, Ggn, Ggnbp2, Gipr, Gjb6, Gjd3, Gkap1, Glce, Gldc, Gls2, Gmnn, Gmppb, Gna11, Gnb5,
Gng10, Gngt2, Gnl2, Gnl3, Gnpda1, Gorasp1, Gp1bb, Gpank1, Gpat4, Gpbp1, Gpc4, Gpihbp1, Gpr152, Gpr153, Gpr173, Gpr19, Gpr27, Gpr31, Gpr62, Gpr75, GPR75-ASB3, Gprasp2, Gps1, Gps2, Gpx1,
Gpx4, Gramd4, Grap2, Greb1, Greb1l, Grid1, Grifin, Grik5, Grk3, Gsc, Gsdma, Gsg1l, Gsk3a, Gspt2, Gstm1, Gstp1, Gstt4, Gtf2a1, GTF2H2C, Gtf2h3, Gtf2i, Gtf3a, Gtpbp2, Gtpbp3, Gucd1,
Gucy2d, Gyg1, Gzmb, H1f10, H2ab2, H2al3, H2bc13, H4C15, H6pd, Hacd1, Hacd3, Hamp, Hand1, Hapln2, Hapstr1, HBA2, Hbegf, Ppox, Hdac1, Hdgfl3, Heca, Hectd2, Hells, Helt, Helz,
Hey1, Hfe, Hgfac, Hid1, Hipk1, Hipk2, Hipk3, Hipk4, HLA-DMA, HLA-DMB, Hmg20b, Hmx1, Hnf1a, Hnrnpd, Hook2, Hoxa1, Hoxa13, Hoxa2, Hoxa4, Hoxa7, Hoxb5, Hoxb8, Hoxd13, Hpd, Hpn,
Hras, Hrc, Hrh3, Hs3st3a1, Hs3st4, Hsd17b8, Hsd3b1, Hsd3b7, Hspe1, Hspg2, Htatsf1, Htr1b, Htra3, Hycc1, Icam1, Idh2, Idh3a, Ier5, Ifitm5, Ifna7, Ifngr2, Ifnl2, Igf2bp2, Igf2bp3, Igf2r,
Igfbp4, Igsf3, Ikbke, Il11ra1, Il15, Il19, Il22, Il7, Ildr2, Immp1l, Inafm1, Inava, Inf2, Ing1, Ing3, Inhbc, Ino80, Ino80d, Inpp5a, INS, Insl3, Insm1, Insr, Insyn2a, Ints1,
Ints7, Ip6k3, Ipo11, Irak1, Ireb2, Irf6, Irgm1, Irx1, Irx5, Irx6, Isca1, Isg20l2, Ism2, Itch, Itga11, Itga4, Itga5, Itpk1, Itpr2, Itpripl1, Izumo4, Jade2, Jag2, Jak2, Jhy,
Jkamp, Jpt1, Jsrp1, Jund, Kank2, Kansl1l, Kash5, Kat7, Katnbl1, Kazn, Kbtbd13, Kcmf1, Kcnab2, Kcnb1, Kcnc4, Kcnd1, Kcne3, Kcne5, Kcng3, Kcnh2, Kcnh3, Kcnh6, Kcnh8, Kcnj8, Kcnk16,
Kcnk4, Kcnk6, Kcnmb3, Kcnq2, Kcnq3, Kcp, Kctd10, Kctd11, Kctd17, Kdelr1, Kdelr3, Kdm1a, Kdm6a, Kdm7a, Keap1, Khdrbs1, KIAA0040, KIAA0930, Kif13a, Kif19a, Kif1c, Kif20b, Kif21a, Kif21b, Kif2b,
Kiss1, Kiss1r, Kl, Klc1, Klc3, Klf13, Klf2, Klf3, Klf4, Klf6, Klhdc7a, Klhdc9, Klhl10, Klhl13, Klhl15, Klhl26, Klhl29, Klk1, Klk14, Klk5, Klk9, Mafa, Kmt2c, Kmt5c, Kpna4,
Kpna6, Kpnb1, Krt33a, Krt5, KRT6C, Krt7, Krt78, Krt8, Krt80, Krt85, Krtap1-4, KRTAP10-11, Krtap11-1, Krtap29-1, Krtap3-3, Krtap4-1, KRTAP4-12, KRTAP4-3, KRTAP4-5, KRTAP5-11, Krtap5-2, Krtcap3, Ksr1, Kxd1, L1cam,
L1td1, L2hgdh, L3hypdh, L3mbtl2, L3mbtl4, Lama4, Lama5, Lamc3, Large1, Larp1, Larp6, Lasp1, Lats2, Lax1, Lbx2, Lca5l, Lcat, Lclat1, Lcn9, Lcor, Lcorl, Ldb2, Ldhd, Ldlrad3, Lemd2,
Lgals1, Lgals12, Lgi2, Lgi4, Lhcgr, Lhfpl3, Lhx5, Lhx6, Lias, Lif, LILRB5, Limk1, LIMS3, Lin28a, Lins1, Lix1l, Llgl2, Lman1, Lman1l, Lmbr1, Lmna, Lmntd2, Lmx1a, Lnpep, LOC107987479,
LOC112694756, Lonrf1, Lox, Loxhd1, Loxl1, Lrch1, Sap25, Lrcol1, Lrfn1, Lrfn2, Lrig1, Lrp12, Lrp5, Lrp6, Lrrc10b, Lrrc26, Lrrc3, Lrrc32, Lrrc4, Lrrc4b, Lrrc55, Lrrc56, Lrrc58, Lrrc8d, Lrrk1,
Lrtm2, Ltbp4, Ltbr, Ltv1, Lurap1, Ly6l, LY6S, LY75-CD302, Lyl1, Lysmd4, Lzts1, M1ap, Maco1, Mafb, Mafg, Magea10, Mageb2, Mageb6-ps, Maged2, Magi1, Magohb, Mall, Maml1, Man2a2, Maneal,
Map2k4, Map2k5, Map3k1, Map3k10, Map3k21, Map3k5, Map4k2, Map4k5, Mapk1ip1l, Mapk3, Mapk8ip1, Mapkapk5, Mapkbp1, Marchf3, Marchf8, Marchf9, Mark4, Marveld3, Matk, Maz, Mbd6, Mboat7, Mc1r, Mcat, Mcf2,
Mcmbp, Mcrip2, Mcu, Mdc1, Meak7, Mecp2, Megf6, Memo1, Men1, Mesd, Mesp1, Metrn, Mettl25b, Mex3b, Mex3c, Mfap4, Mfge8, Mfng, Mfsd12, Mfsd6, Mfsd6l, Micall1, Miip, Mindy3, Mindy4,
Minpp1, Mis12, Misp, MIURF, Mlec, Mllt1, Mllt11, Mllt6, Mlph, Mlxipl, Mlycd, Mmachc, Mmd, Mmp13, Mmp21, MMP23B, Mmrn2, Mnd1, Mnt, Mnx1, MOGAT3, Morc4, Mosmo, Mpc2, Mpdu1,
Mpl, Mpp2, Mppe1, Mpv17l, Mpz, Mrgprx1, Mrpl12, Mrpl14, Mrpl23, Mrpl30, Mrpl33, Mrpl37, Mrpl41, Mrpl52, Mrpl57, Mrps25, Mrps30, Mrps34, Mrrf, Mms19, Msantd5, Msgn1, Msra, Mst1r, Msx1,
Mta2, Mag, Mtcl1, Mtcl2, Mtfr1l, Mtmr3, Mtpn, Mtss1, MUC3B, Muc4, Muc5ac, Mucl3, Mvb12b, Mx1, Mxd4, Mxra8, Myadml2, Mybpc2, Mycbp2, Myef2, Myf6, Myl1, Myl2, Mylk2, Mylpf,
Myo10, Myo18b, Myo1b, Myo1h, Myo3a, Myo7a, Myoz2, Mzb1, N4bp1, N4bp2, N4bp3, Naa10, Naa25, Naa40, Nacad, Nadk2, Nalf2, Nanos1, Nanos2, Nanos3, Nasp, Nat14, Nat9, Naxd, Ncam2,
Nccrp1, Ncdn, Ncf4, Nckap5l, Ncor2, Ndst1, Ndst2, Ndufa1, Ndufa13, Ndufab1, Ndufaf3, Ndufb6, Ndufb8, Ndufs4, Necab2, Nectin2, Nectin3, Nelfcd, Neu2, Neurl2, Neurog1, Nexn, Nfasc, Nfat5, Nfatc1,
Nfatc3, Nfe2l2, Nfkbia, Nfu1, Nfx1, Nfxl1, Nfya, Ngly1, Nhej1, Nhsl1, Niban3, Nifk, Nim1k, Ninj1, Nisch, Nkd1, Nkpd1, Nkrf, Nkx2-2, Nkx2-4, Nkx2-9, Nkx6-1, Nlgn2, NLGN4Y, Nlrc5,
Nlrp1a, Nlrp3, Nlrp4e, Nlrp9b, Nlrx1, Nme4, Nmt2, Notch1, Notch3, Notum, Nova1, Noxo1, Npc1, Npc1l1, Npl, Nploc4, Nppa, Nppc, Nprl2, Nptx1, Nr1d2, Nr2c1, Nr2f1, Nr4a2, Nr5a1,
Nras, Nrbp2, Nrg2, Nrg3, Nrip1, Nrip3, Nrk, Nrn1, Nsd1, Nsg1, Nsmf, Nsun2, Nt5dc2, Nt5dc3, Ntn3, Ntn5, Ntng2, Nubp2, Nudt16, Nup210, Nup50, Nus1, Nutf2, Nxn, Nxnl1,
Nxpe3, Nxph4, Oard1, Oas1b, Oaz1, Obp2b, Obscn, Obsl1, Ocstamp, Odf1, Odr4, Ogfod1, Ogg1, Olfm2, Olfml3, Olig1, Omp, Opn4, Or10ad1, Or10g3, OR14A2, OR14C36, Or2a14, Or2ag2, OR2AK2,
OR2T5, Or2v1, Or2y1, Or4c15, Or4d1, OR4X2, Or52k2, Or5an1, Or5b3, OR5H15, OR5P2, Or6b3, OR7A17, Orai3, Orc3, Osbp, Osbp2, Osbpl10, Osbpl2, Osbpl7, Otop2, Otud3, Otud6a, Otud7a, Otud7b,
Otulin, Oxct2a, P2rx6, P3h2, P3h4, P4ha3, Pabir2, Pabpc1l, Pabpc1l2b, Pacrgl, Pacs1, Pacs2, Paf1, Pafah1b3, Pagr1a, Palm3, Pam16, Pank3, Papln, Pard3b, Parp12, Parp3, Parvb, Pbld1, Pbrm1,
Pcdh10, Pcdha4, Pcgf2, Pck2, Pcolce, Pcsk5, Pcsk6, Pcyt2, Pdcd1, Pde2a, Pde6b, Pde7a, Pdlim7, Pdp2, Pdpn, Pdrg1, Pdxdc1, Pdzd2, Pdzd4, Pear1, Pebp1, Peds1, Peg3, Pelp1, Pemt,
Pex13, Pex5, Pgam2, Pgap1, Pgpep1, Phc2, Phf10, Phf11, Phf19, Phf2, Phf3, Phf7, Phip, Phyhd1, Phyhipl, Pi16, Pigv, Pik3c2a, Pip4k2c, Pitpna, Pitpnm1, Pitx1, Pitx3, Pkdcc, Pkdrej,
Pkmyt1, Pkn2, Pknox1, Pla1a, Pla2g12b, Pla2g4b, Pla2g6, Plagl2, Plbd2, Plcd1, Plcg1, Plcl2, Plcxd3, Pld6, Plec, Plekha2, Plekhg1, Plekhg5, Plekhm1, Plekho2, Plin2, Plin3, Plin4, Plin5, Plp2,
Plppr2, Plscr1, Pltp, Plxna1, Plxna3, Plxna4, Plxnb2, Plxnc1, Pm20d1, Pmepa1, Pmm1, Pmpcb, Pnisr, Pnkd, Pnma3, PNMA6F, Pnpla3, Pofut1, Pogz, Poli, Polr1d, Rbp4, Rbp7, Polr3h, Pomt2,
Popdc1, Potefam1, Pou2f1, Ppfia3, Ppfia4, Ppl, Ppm1a, Ppm1f, Ppm1g, Ppm1m, Ppp1r12c, Ppp1r14b, Ppp1r15b, Ppp1r27, Ppp1r3f, Ppp2r5c, Ppp2r5d, Ppp2r5e, Ppp3ca, Ppp3cb, Ppp4r3a, Pprc1, Ppy, PRAMEF7, Prcc,
Prcd, Prdm16, Prdm4, Prdm5, Prdx5, Prelid3b, Prex1, Prickle2, Prkca, Prkcd, Prkcz, Prkd1, Prkd3, Prkdc, Prkg2, Prl, Prmt6, Prnd, Prnp, Prob1, Prom2, Proser2, Prpf40a, Prph2, Prr12,
Prr19, Prr3, Prr33, Prss2, Prss21, Prss38, Prx, Prxl2c, Psapl1, Psd2, Psip1, Psors1c2, Ptafr, Ptch1, Ptger1, Ptges, Ptgir, Pth1r, Ptp4a1, Ptpmt1, Ptpn11, Ptpn14, Ptpn7, Ptpra, Ptprf,
Ptprn2, Ptprt, Pum1, Purg, Pus10, Pus7, Pwwp3a, PWWP4, Pxdn, PYDC1, Pyroxd2, Qrich2, Qtman, R3hdml, Rab11fip2, Rab11fip3, Rab27a, Rab39a, Rab3d, Rab5c, Rab6b, Rab7, Rab9, Rad21, Rad50,
Ralb, Ralgds, Rangrf, Rap1a, Rap1b, Rap1gap2, Rapsn, Rarg, Rarres1, Rars2, Rasal3, Rasgef1c, Rasgrp2, Rasl11b, Rassf3, Rbm15, Rbm18, Rbm46, Rbmxl1, RBMY1D, Rc3h2, Rcn1, Rce1, Rcor1, Rcor2,
Rdh10, Rdh16, Reck, REG1A, Rem1, Repin1, Reps1, Rest, Retreg2, Retreg3, Rev1, Rexo2, Rfc5, Rfk, Rflna, Rflnb, Rfx4, Rfx7, Rfxap, Rgmb, Rgs12, Rgs9bp, Rhbdf1, Rhbdl3, Rhno1,
Rhoa, Rhobtb3, Rhod, Rhof, Rhou, RHOXF1, Rhpn1, Rhpn2, Rida, Rimbp2, Rims1, Rims2, Rims4, Rinl, Riox2, Ripk2, Ripk3, Rlim, Rmc1, Rnase12, Rnase13, Rnf10, RNF113A, Rnf138, Rnf139,
Rnf167, Rnf208, Rnf216, Rnf217, Rnf225, Rnf227, Rnf26, Rnf7, Rnft1, Rock1, Rock2, Rom1, Rora, Rpa3, Rpgr, Rpl18a, Rpl26, Rpl38, Rpl6, Rpp25l, Rprd1b, Rprm, Rps21, Rps6ka4, Rps6kb2,
Rps7, Rrad, Rras2, Rrbp1, Rrn3, Rrp9, RSPH3, Rspo1, Rtl8c, Rusf1, Rxrb, Cabp1, S100pbp, S1pr4, Sack1e, Sack1f, Sall3, Samd5, Samd8, Samm50, Sar1a, Sarm1, Satb1, Saxo1, Saxo4,
Sbds, Sbno1, Scaf1, Scara3, Scd1, Sco2, Scp2d1, Scrn1, Scx, Sdhaf2, Sdk2, Sdr16c5, Sdr42e2, Sec14l2, Sec14l5, Sec22a, Sec23a, Sel1l3, Selenoo, Selenov, Selenow, Selplg, Sema4c, Sema5a, Sema6b,
Sema7a, Senp3, Sepsecs, Septin10, Septin7, Septin8, Serinc5, SERPINA1, Serpina12, SERPINA3, Serpina9, SERPINB1, Serpinb6a, Serpinb9, Serping1, Serpini1, Sertad4, Sertm1, Setd7, Aig1, Sez6l2, Sfr1, Sft2d1, Sft2d2, SFTPA2,
Sftpb, Sgf29, Sgpp2, Sgsh, Sh2b2, Sh2b3, Sh3bgrl3, Sh3pxd2a, Sh3pxd2b, Sh3rf2, Sh3yl1, Shank3, Shf, Shfl, Shisa4, Shpk, Shroom1, Siah2, Siglec1, Sik2, Sirpb1a, Sirt6, Six5, Ska3, Skil,
Slain2, Slc10a3, Slc12a3, Slc12a5, Slc12a8, Slc13a3, Slc15a1, Slc16a12, Slc16a3, Slc18a1, Slc19a1, Slc22a15, Slc22a17, Slc22a5, Slc23a1, Slc24a3, Slc24a4, Slc25a1, Slc25a11, Slc25a12, Slc25a13, Slc25a34, Slc25a37, Slc25a4, Slc25a40,
Slc26a11, Slc26a8, Slc27a1, Slc27a3, Slc2a13, Slc31a2, Slc34a1, Slc35c1, Slc35g2, Slc38a1, Slc38a12, Slc39a5, Slc39a7, Slc45a1, Slc45a4, Slc48a1, Slc4a9, SLC52A1, Slc5a5, SLC60A2, Slc61a1, Slc6a1, Slc6a11, Slc6a12, Slc6a16,
Slc6a20b, Slc6a8, Slc7a14, Slc9a5, Slc9a7, Slit3, Slk, Sltm, Slurp1, Smad4, Smad7, Smarca5, Smarcd3, Smg5, Smim1, Smim29, Smim38, Smim40, Smim44, Smoc1, Smoc2, Smox, Smurf1, Smurf2, Sncb,
Sned1, Snip1, Snrnp40, Snrpa1, Snrpd2, Snx18, Snx20, Snx25, Soat2, Socs1, Socs4, Sorbs1, Sorcs1, Sos1, Sost, Sowahc, Sox12, Sox7, Sox8, Spaar, Spaca1, Spaca4, Spaca6, Spag9, Spast,
Spata25, SPATA31F1, Spatc1l, Spc25, Spcs3, Spdef, Spef1, Speg, Spem1, Spesp1, Sphk2, Spib, SPIN2B, SPINK9, Spire1, Spmip5, Spmip7, Spns1, Spock2, Spon2, Spop, Sppl2c, Spred3, Spry4, Spryd7,
Sptb, Sqle, Sqor, Srp14, Srpx, Srrt, Srxn1, Ss18, Ssr1, Sstr3, SSX4B, St13, St6galnac6, St8sia2, Stab1, Stac2, Stard3, Stau1, Stbd1, Stim1, Stip1, Stk11ip, Stk24, Stk32a, Stk38,
Stk39, Ston1, Stpg3, Strip1, Strn3, Sts, Stt3b, Stx16, Stx1b, Stx3, Stx4a, Stxbp1, Stxbp6, Sucla2, Sult2a1, Sumo2, SUPT20HL2, Supt4a, Surf1, Suz12, Sv2c, Svep1, Svs3a, Sycp2, Sycp3,
Syde2, Syncrip, Syne1, Syngr2, Syngr3, Synrg, Syt10, Syt12, Syt3, Syt6, Syt7, Sytl4, T, Tacr1, Tada1, Taf10, Taf1d, Taf4, Taf5l, Taf7l, Taf9, Tagap, Tanc2, Tango2, Tank,
Taok2, Tardbp, Tars1, Tas1r3, TAS2R14, Tasor, Tbc1d10b, Tbc1d16, Tbc1d22a, Tbc1d23, Tbc1d4, Tbl1x, Tbl2, Tbx2, Tbx20, Tbx4, Tceal9, Tceanc2, Tcf15, Tcf3, Tcf7, Tcf7l1, TCL1B, Tcn2, TCP10L,
Tcp11, Tcta, Tctn1, Tdrd7, Tdrp, Tead3, Tecpr1, Teddm1a, Tefm, Tekt5, Tektip1, Tent4a, Tent5b, Tet2, Tex2, Tex261, Tex264, Tex48, Tgfa, Tgfb1, Tgfb1i1, Tgfbr1, Tgif1, Tgm4, Tgoln2,
Thap3, Thbd, Them4, Thop1, Thumpd2, Tiam2, Ticam1, Timcc, Timp2, Tinagl1, Tinf2, Tjap1, Tjp2, Tjp3, Tkfc, Tle3, Tle5, Tlk1, Tlnrd1, Tlx2, Tlx3, Tm2d2, Tm6sf2, Tma16, Tmc6,
Tmc8, Tmed7, Tmem106a, Tmem107, Tmem132a, Tmem135, Tmem139, Tmem150a, Tmem151b, Tmem176b, Tmem178, Tmem200b, Tmem208, Tmem219, Tmem221, Tmem229b, Tmem256, Tmem259, Tmem268, Tmem38a, Tmem50b, Tmem52, Tmem63b, Tmem72, Tmem82,
Tmf1, Tmprss3, TMSB4Y, Tmub1, Tnf, Tnfaip8l3, Tnfsf12, Tnfsf13, Tnip1, Tnk2, Tnni2, Tnni3, Tnpo2, Togaram1, Tomm20, Tomm22, Tomm34, Top1mt, Tox3, TP53TG5, Tpbgl, Tpgs1, Tpi1, Tpm2, Tppp,
Tppp2, Tprg1l, Tpsb2, Trabd, Traf3ip2, Tram2, Trap1, Trappc12, Treh, Trem1, Trem2, Treml2, Trerf1, Trim11, Trim24, Trim3, Trim42, Trim43b, Trim54, TRIM6-TRIM34, Trim62, Trim71, Trim8, Trim9, Trio,
Trmt61a, Trmu, Trp53rkb, Trp73, Trpc1, Trpv2, Trub1, Tsbp1, Tspan14, Tspan15, Tspan32, Tspan9, Tspo, Tspo2, Tspyl2, Tspyl5, Tssk4, Tssk6, Tstd1, Ttc17, Ttc21a, Ttc3, Ttc34, Ttc7b, Ttc9b,
Ttf2, Tti1, Ttll11, Ttll13, Ttyh3, Tubb2b, Tubb4a, Tubb6, Tubg1, Tulp1, Tusc1, Twf2, Twist1, Txn2, Txndc12, Txndc16, Txndc5, Txnl4b, Tyrobp, Uap1, Ubap2, Ubap2l, Ube2d1, Ube2i, Ube2n,
Ube2o, Ube2q1, Ube2ql1, Ube2r2, Ube2s, Ube2w, Ube2z, Ube3b, Ube4b, Ubiad1, Ubl3, Ubl4a, Ubl4b, Ubl5, Ublcp1, Ubqln1, Ubqln3, Ubr1, Ubtd1, Ubtd2, Uchl3, Uck1, Ucma, Ucp1, Ucp2,
Ufd1, Ufm1, Uggt2, Uhmk1, Ulk3, Umad1, Unc119b, Unc13a, Unc13d, Unc5a, Unc5b, Unc5d, Upf1, Upf3a, Upk2, Upk3b, Upp2, Uprt, Urb2, Usf2, Ush1c, Ush2a, Uso1, Usp18, Usp25,
Usp27x, Usp28, Usp42, Usp46, Usp47, Usp51, Usp9x, Ust, Uvrag, Vamp2, Vamp3, Vapa, Vars1, Vars2, Vat1, Vav1, Vdac2, Vegfb, Vezf1, Vgll4, Vil1, Vipr1, VN1R5, Vpreb1a, Vps13d,
Vps37a, Vps37c, Vps54, Vsig10l, Vsig2, Vstm2l, Vta1, Vti1b, Vwa7, Wapl, Was, Wdfy3, Wdhd1, Wdr38, Wdr45, Wdr81, Wfikkn1, Wnk2, Wnk4, Wnt1, Wnt2b, Wnt3a, Wnt4, Wnt5b, Wnt7b,
Wrap53, Wtip, Wwc1, Wwp2, Xk, Xkr6, Xpnpep3, Xpo1, Xpo6, Xpo7, Xxylt1, Xylt2, Yaf2, Yap1, Yars1, Ybx2, Yes1, Ykt6, Ypel5, Yy1, Zap70, Zar1, Zbed4, Zbed6, Zbtb1,
Zbtb18, Zbtb25, Zbtb4, Zbtb41, Zbtb43, Zbtb46, Zbtb7b, ZC3H11C, Zc3h13, Zc3h7a, Zcchc17, Zdhhc12, Zdhhc22, Zdhhc3, Zdhhc5, Zdhhc9, Zfand1, Zfp280c, Zfp367, Zfp385a, Zfp423, Zfp507, Zfp512b, Zfp516, Zfp518a,
Zfp574, Zfp575, Zfp579, Zfp598, Zfp618, Zfp62, Zfp628, Zfp647, Zfp687, Zfp691, Zfp704, Zfp706, Zfp768, Zfp784, Zfpm1, Zfr2, Zfta, Zfx, Zglp1, Zhx1, Zic4, Zic5, Zkscan2, Zmym2, Zmynd11,
ZNF233, ZNF34, ZNF358, ZNF395, ZNF429, ZNF469, ZNF688, ZNF747, ZNF780A, ZNF804B, ZNF845, ZNF892, Znfx1, Znhit3, Znhit6, Znrf3, Znrf4, Zp4-ps, Zpr1, Zscan25, Zswim4, Zyg11a, Zyg11b

Gene set: PLAGL1
